# histone H3-K14 acetyltransferase complex

Organism: Xenopus tropicalis
Source: Gene Ontology annotations
Aspect: cellular component
Evidence codes: IBA biological aspect of ancestor; IEA electronic annotation

A protein complex that can catalyze the acetylation of lysine at position 14 in histone H3.

Genes annotated directly (1):
- kat7 (lysine acetyltransferase 7): part of, IEA; IBA

Identifier: GO:0036409
Synonyms: H3-K14 histone acetyltransferase complex; histone acetyltransferase complex (H3-K14 specific); histone H3 Lys 14 (H3K14) acetyltransferase complex; histone H3K14 acetyltransferase complex
Parent terms: is a H3 histone acetyltransferase complex; is a nuclear protein-containing complex
